female gamete generation
Xenopus tropicalis, Gene Ontology annotations

Generation of the female gamete; specialised haploid cells produced by meiosis and along with a male gamete takes part in sexual reproduction.

Identifier: GO:0007292
Parent terms: is a gamete generation
Child terms with annotated genes: female meiotic nuclear division (10); oogenesis (22)
Aspect: biological process
Evidence codes: IEA electronic annotation

Genes annotated directly (2):
- dcaf13 (DDB1 and CUL4 associated factor 13): acts upstream of or within, IEA
- dmc1 (DNA meiotic recombinase 1): acts upstream of or within, IEA

Further genes annotated to more specific terms (31):
- tdrd1 (tudor domain containing 1)
- tdrd6 (tudor domain containing 6)
- LOC100485551 (protein spire homolog 1)
- pld6 (phospholipase D family member 6)
- tdrd7 (tudor domain containing 7)
- tdrkh (tudor and KH domain containing)
- nanos2 (C2HC-type zinc finger 2)
- LOC100496184
- tdrd5 (tudor domain containing 5)
- mei4 (meiosis-specific 4 homolog (S. cerevisiae))
- stra8 (stimulated by retinoic acid 8)
- six6os1 (six6 opposite strand transcript 1)
- trmt9bl (tRNA methyltransferase 9B like)
- zp3.2 (zona pellucida glycoprotein 3 gene 2)
- zp3 (provisional ortholog of zona pellucida glycoprotein 3)
- ndc80 (NDC80 kinetochore complex component)
- nanos1 (nanos homolog 1)
- zar1l2 (zygote arrest 1 like 2)
- spire1 (spire-type actin nucleation factor 1)
- spire2 (spire-type actin nucleation factor 2)
- zar1 (zygote arrest 1)
- grb2 (growth factor receptor bound protein 2)
- zar1l (zygote arrest 1 like)
- pum1 (pumilio RNA binding family member 1)
- nanos3 (nanos homolog 3)
- LOC101733112 (protein nanos)
- LOC100488959 (meiosis-specific coiled-coil domain-containing protein MEIOC)
- zglp1 (zinc finger GATA like protein 1)
- mtrr (5-methyltetrahydrofolate-homocysteine methyltransferase reductase)
- meioc.2 (meiosis-specific coiled-coil domain-containing protein MEIOC gene 2)
- trip13 (thyroid hormone receptor interactor 13)
